Organism: Drosophila melanogaster
Source: Alliance of Genome Resources curated wild-type expression

Genes expressed here (17):
- CG2157 (uncharacterized protein): (embryonic stage 16, RNA in situ); (embryonic stage 15, RNA in situ); 2 more
- CG43394 (uncharacterized protein): (embryonic stage 13, RNA in situ); (embryonic stage 15, RNA in situ); 2 more
- crb (crumbs): (embryonic stage 15, immunohistochemistry) PMID:12526813; (embryonic stage 15, RNA in situ) PMID:12526813
- drl (derailed): (embryonic stage 11, RNA in situ) PMID:17507403
- eyg (eyegone): (embryonic stage 11, RNA in situ) PMID:18275947; (embryonic stage 16, RNA in situ) PMID:18275947; 9 more
- fkh (fork head): (embryonic stage 11, RNA in situ) PMID:17462868; (embryonic stage 12, RNA in situ) PMID:17462868; 12 more
- hkb (huckebein): (embryonic stage 11, RNA in situ) PMID:12526813
- hry (hairy): (embryonic stage 11, RNA in situ) PMID:12526813
- klar (klarsicht): (embryonic stage 11, RNA in situ) PMID:12526813
- mir-8 (mir-8 stem loop): (embryonic stage 11, RNA in situ) PMID:16330759
- Pvf1 (PDGF- and VEGF-related factor 1): (embryonic stage 14, immunohistochemistry) PMID:17462868; (embryonic stage 13, immunohistochemistry) PMID:17462868; 2 more
- Pvr (PDGF- and VEGF-receptor related): (late extended germ band stage, RNA in situ) PMID:17462868; (embryonic stage 14, RNA in situ) PMID:17462868; 6 more
- RNaseZ (Ribonuclease Z): (embryonic stage 11, in situ reporter) PMID:23867108; (embryonic stage 13, in situ reporter) PMID:23867108
- sage (salivary gland-expressed bHLH): (embryonic stage 11, RNA in situ) PMID:12925597; (embryonic stage 14, RNA in situ) PMID:12925597; 8 more
- sens (senseless): (embryonic stage 14, immunohistochemistry) PMID:12925597; (embryonic stage 13, immunohistochemistry) PMID:12925597; 14 more
- toe (twin of eyg): (late extended germ band stage, RNA in situ) PMID:18275947; (dorsal closure stage, RNA in situ) PMID:18275947; 9 more
- Tsp74F (Tetraspanin 74F): (embryonic stage 15, RNA in situ); (embryonic stage 16, RNA in situ); 2 more

Structure: embryonic primordium of adult salivary gland
Primordium of the dorsal closure embryo that give rise to the salivary gland imaginal ring which in turn develops into the adult salivary gland.
Identifier: FBbt:00000443
Synonyms: adult salivary gland primordium
Parent terms: is a embryonic imaginal tissue; is a primordium; is a ventral ectoderm derivative; part of dorsal closure embryo
